# Germinal center B cell, Lymphoid tissue

Organism: Homo sapiens
Source: CellMarker 2.0
Tissue: Lymphoid tissue
Condition: normal

Marker genes (2):
- GCSAM (germinal center associated signaling and motility): reported as HGAL; experiment (PMID 22914613)
- LMO2 (LIM domain only 2): experiment (PMID 22914613)

Cell Ontology: CL:0000844
Papers: Usefulness of HGAL and LMO2 immunohistochemistry in the identification of follicular lymphomas of the non-gastric gastrointestinal tract. Applied immunohistochemistry & molecular morphology : AIMM 2012 (PMID 22914613)
